# Rectovaginal fistula (HP:0000143)

Organism: Homo sapiens
Source: Enrichr library Human Phenotype Ontology
Set type: genes associated with a phenotype
Resource: http://www.human-phenotype-ontology.org/

Genes (9):
- FREM1 (FRAS1 related extracellular matrix 1)
- IL10RB (interleukin 10 receptor subunit beta)
- KIF7 (kinesin family member 7)
- MKKS (MKKS centrosomal shuttling protein)
- MNX1 (motor neuron and pancreas homeobox 1)
- RECQL4 (RecQ like helicase 4)
- SALL1 (spalt like transcription factor 1)
- SALL4 (spalt like transcription factor 4)
- UBR1 (ubiquitin protein ligase E3 component n-recognin 1)
